Disease: overhydrated hereditary stomatocytosis
Species: Danio rerio
Database: Alliance of Genome Resources disease annotations
Description: A macrocytic anemia characterized by macrocytic hemolytic anemia and monovalent cation leak from red blood cells that has material basis in heterozygous mutation in the RHAG gene on chromosome 6p12.3.
Identifier: DOID:0111562
Synonyms: OHS; OHST; potassium-sodium disorder of erythrocyte; Stomatocytosis I
Parent terms: is a autosomal dominant disease; is a macrocytic anemia; is a congenital hemolytic anemia; is a inherited metabolic disorder; is a Acid-Base Imbalance
Evidence codes: IEA electronic annotation

Associated genes (1):
- rhag (Rh associated glycoprotein): implicated via orthology, IEA based on RHAG (Hsa)
